Sparse Eyebrow
Homo sapiens, Harmonizome dataset DisGeNET Gene-Phenotype Associations

Decreased density/number and/or decreased diameter of eyebrow hairs. (Human Phenotype Ontology, HP_0000535)

Link: https://www.disgenet.org/browser/0/1/0/C1832446
Set type: phenotype
Association: gene-phenotype associations curated from genetic association studies
Measurement: genetic association by data aggregation from genome-wide association and other genetic association studies

Genes (31):
- ALX1 (ALX homeobox 1)
- ANTXR1 (ANTXR cell adhesion molecule 1)
- ARID1A (AT-rich interaction domain 1A)
- BRAF (B-Raf proto-oncogene, serine/threonine kinase)
- CDC42 (cell division cycle 42)
- CHST3 (carbohydrate sulfotransferase 3)
- DLX4 (distal-less homeobox 4)
- DPH1 (diphthamide biosynthesis 1)
- FBN2 (fibrillin 2)
- FIG4 (FIG4 phosphoinositide 5-phosphatase)
- GTPBP2 (GTP binding protein 2)
- HECW2 (HECT, C2 and WW domain containing E3 ubiquitin protein ligase 2)
- HEPHL1 (hephaestin like 1)
- HERC1 (HECT and RLD domain containing E3 ubiquitin protein ligase family member 1)
- LARP7 (La ribonucleoprotein 7, transcriptional regulator)
- LMNA (lamin A/C)
- LRP1 (LDL receptor related protein 1)
- MAN1B1 (mannosidase alpha class 1B member 1)
- MEIS2 (Meis homeobox 2)
- NFIB (nuclear factor I B)
- PPP2R3C (protein phosphatase 2 regulatory subunit B''gamma)
- RIN2 (Ras and Rab interactor 2)
- SMS (spermine synthase)
- SON (SON DNA and RNA binding protein)
- STAG2 (STAG2 cohesin complex component)
- TBCD (tubulin folding cofactor D)
- TP63 (tumor protein p63)
- TRPS1 (transcriptional repressor GATA binding 1)
- VAC14 (VAC14 component of PIKFYVE complex)
- WDR35 (WD repeat domain 35)
- ZMPSTE24 (zinc metallopeptidase STE24)
